OCI-AML2
Homo sapiens, Harmonizome dataset COSMIC Cell Line Gene CNV Profiles

Human acute myeloid leukemia cell line; established from the peripheral blood of a 65-year-old man with acute myeloid leukemia. (BRENDA Tissue and Enzyme Source Ontology, BTO_0004619)

Set type: cell line
Association: gene-cell line associations by copy number variation of gene across cell lines
Measurement: copy number variation by microarray

Low copy number (4):
MSL2, PPP2R3A, IMMP2L, AUTS2
